Organism: Homo sapiens
Source: Harmonizome dataset PFOCR Pathway Figure Associations 2024
Set type: pathway
Association: protein-pathway associations extracted from figures in published literature
Measurement: association by literature curation

Genes (9):
ADAMTS12 ADAMTS2 ADAMTS5 ADAMTSL1 CD47 ITGB1 LRP1 MMP2 THBS2

Gene set: PMC10756743__F6
Transcription Analysis of the THBS2 Gene through Regulation by Potential Noncoding Diagnostic Biomarkers and Oncogenes of Gastric Cancer in the ECM-Receptor Interaction Signaling Pathway: Integrated System Biology and Experimental Investigation (Pathway Figure Optical Character Recognition, )
Study: PMC10756743
Link: https://pfocr.wikipathways.org/figures/PMC10756743__F6.html
